# GATA5 (GATA binding protein 5)

Organism: Homo sapiens
Source: ChEA3 tissue library, cervix
Content: genes co-expressed with the factor in samples of this tissue

Co-expressed genes (300):
CHCHD10, CTD-2134P3.2, MRPL41, SNCG, DLX3, NDUFB10, PRRX2, GFY, CTXN1, NKX2-8, HPD, LRRC26, RTN4RL1, EMC6, NKX2-1, RP11-342M3.2, NME4, CPLX1, CLPP, FOXO6, MRPL23, SDF2L1, EFNA2, MRPL34, RP5-862P8.3,
PAFAH1B3, CSAG1, LRFN1, PFDN6, CBFA2T3, RTN4R, SPDYC, CYCSP6, ALKBH7, GPX4, RPRM, SGCA, RPL36, HSPB7, GAMT, GJD3, GSTA3, C19orf53, NRGN, GADD45GIP1, AL034550.1, S1PR5, ECH1, REEP6, MRPS34,
DNMT3L, RP11-352E6.2, RNASEK, ATP6V0C, AC003006.7, NICOL1, MRPL17, GPER1, MLF2, GET3, CTAG2, CTD-2008P7.6, FAM78A, AC009336.19, SNRPD2, SOX18, COX5B, NIPSNAP1, LAGE3, TMEM160, RP11-80H5.5, CALY, KLF18, CTD-3148I10.9, MPV17L2,
HOXD4, NRTN, BEX3, RTN2, DPM3, FOXL2, PHOSPHO1, FLYWCH2, C19orf81, TRIR, CH507-9B2.2, SNRNP25, GRINA, CPA5, RS1, INPP5J, BARX1, RHOV, WNT6, TRIM6-TRIM34, RTN4RL2, OAF, PRR7, CTD-2200P10.1, MIR1199,
MRPL12, PAGE1, RAB3IL1, MRPL4, IGHVII-44-2, EXOSC4, FAM171A2, NHLH1, INO80B, USP2, TSR3, RPS15, CITED4, MT-CO3, CCDC51, IDH3G, HECTD3, TLX3, OR2S1P, SYNGR3, AC004692.5, PHF23, ORAI1, AP000275.65, TLE5,
SAP18P2, RPL19, SIGMAR1, BPIFB4, CCND3P1, MAGEB6, EDF1, AC129492.1, MON1A, AC006011.4, YBX1P2, POLR2F, PPIB, ATOH8, CTD-2410N18.5, SYCE3, GIPC3, ASB5, PDXP, SYT7, ETV2, MRPS12, CSAG4, POLRMTP1, CYB5R3,
LMAN2, TMEM147, EGLN1P1, AC018755.16, RP11-357K9.2, BORCS6, TUFM, HEY2, OTOS, HRCT1, DMRT3, MMP15, TXN2, HHIPL2, NXPH4, PALM, LHPP, CTU1, MAMLD1, RP11-159J3.1, FZD2, TRGV9, MIF, CCDC107, MRPL2,
ISM1, RP11-251G23.2, MCAT, NAA38, CCNO, POLR2L, DNMT3B, PVRIG2P, LY6E, NDUFAF3, RHOG, CACNG3, MAGEA12, GDPD3, PNKD, RP11-313M3.1, RTL8A, HOXC13, MRPS21, CLDND2, RPS26P31, NDUFA3, PLPPR2, RBPMS2, TBCB,
SHD, FAM174C, MRPS15, TRAPPC1, TLE2, SAC3D1, HPDL, RTL8C, RHBDD2, PIERCE1, CXorf58, ATP5F1D, RANBP3, FITM1, ENTPD2, ATP5MF, LSM10, MRPS26, ATP5MF-PTCD1, CAMK2N2, SPATC1L, CCDC124, SERPINH1, PLIN4, MIEN1,
SCN4A, TRGV10, FMC1-LUC7L2, CH507-9B2.4, SLC25A22, ABCC11, AC009299.5, RPS10P3, PAF1, UBE2M, NDUFA13, CTC-554D6.1, FLOT1, KREMEN2, MEIOSIN, FRAT2, MAGEA1, RP3-407E4.4, AC104532.2, IGSF8, CTB-162E12.1, SLC39A3, GTF2F1, RPS26P15, AC003005.4,
BTBD16, DHRSX, DMAC1, UTS2R, RP11-226L15.1, ZNF777, SOX12, MKRN4P, PPIAP22, AP2S1, ROR2, TFPT, ISL2, JSRP1, CCDC102A, URGCP-MRPS24, RING1, CCDC116, RPS16P9, ZNF296, RP5-1061H20.3, MRPL43, RP1-179P9.3, GSK3A, C6orf136,
RP11-15K19.2, JOSD2, SAT2, TBCC, PEX14, MTND1P15, RAB5C, CHCHD6, STUB1, CXXC1, WBP2, RPS2P7, RP11-425L10.1, CBX8, RP1-159M24.1, DDX23, FYN, RP11-446E24.4, ZNF428, IQSEC2, CCDC85B, SNTA1, OTX1, SLC25A6, MNX1
